Organism: Xenopus laevis
Source: Alliance of Genome Resources disease annotations
Evidence codes: IEA electronic annotation

Associated genes (2):
- sufu.L (SUFU negative regulator of hedgehog signaling L homeolog): implicated via orthology, IEA based on SUFU (Hsa)
- sufu.S (SUFU negative regulator of hedgehog signaling S homeolog): implicated via orthology, IEA based on SUFU (Hsa)

Disease: nevoid basal cell carcinoma syndrome 2
A nevoid basal cell carcinoma syndrome that has material basis in heterozygous mutation in the SUFU gene on chromosome 10q24.
Identifier: DOID:0070366
Synonyms: basal cell nevus syndrome 2; BCNS2; NBCCS2
Parent terms: is a nevoid basal cell carcinoma syndrome
